# ZNF692 (zinc finger protein 692)

Organism: Homo sapiens
Source: ChEA3 tissue library, liver
Content: genes co-expressed with the factor in samples of this tissue

Co-expressed genes (300):
ATG4B, CDK5RAP3, CLK2, WASH2P, RAB24, WASH6P, ANKZF1, PTOV1, TAFAZZIN, CXXC1, GGA1, INTS11, YJU2B, AKAP8L, EGFL8, WASH3P, MUTYH, DPH7, ANKS3, FAM193B, TOP3B, AUP1, PRKRIP1, PCED1A, NPEPL1,
BRICD5, FO538757.1, CCNL2, NSUN5P1, DMAP1, AP1G2, RHOT2, LUC7L, SGSM3, UCKL1, TRMT1, TAF1C, GMPPA, MAPK8IP3, AHSA2P, TTLL3, CHKB-CPT1B, CPT1B, FASTK, PICK1, KAT2A, METTL3, RGL3, RECQL5, ATAT1,
CENPT, PIDD1, HDAC10, SPOUT1, MYL5, FHIP2B, GGA3, WASHC1, SRRT, WASH7P, NPIPA1, AKAP17A, SNRNP70, FAM156B, MSTO1, NSUN5P2, ENTPD6, PRPF40B, TMEM94, PABPN1, GIGYF1, NAT9, TRMT2A, EME2, EXD3,
IDUA, GOLGA8B, PLA2G4B, PABPC1L, WDR27, SPG7, LZTR1, SH2B1, ADCK5, ZNF251, STK11IP, TUBGCP6, TBC1D3L, LY6G5B, AC093838.4, CDK11A, AAAS, CLASRP, CIAO3, SUPT5H, CRELD1, ZACN, EIF2B4, ANO9, DDX56,
HOOK2, CDK10, ACADVL, PCSK4, MAN2C1, ZNF335, GBA2, CENATAC, QTRT1, GRIPAP1, PLA2G6, SKIC2, ZNF263, ACAP3, GPS1, CAPN10, KIFC2, HGS, DENND4B, PPP2R3B, BRD8, DHX34, CEACAM19, CNOT3, RBM6,
PRR14, WRAP73, SLC25A29, EPCAM, CDRT4, ZBTB48, DDX51, TRMU, ZFTRAF1, FBXL6, FCSK, E4F1, QPCTL, ULK3, PI4KAP1, NPIPB3, CC2D1A, ZNF76, STX10, PHF1, PQBP1, STK36, MTG1, WDR6, CEMP1,
KLHDC4, MZF1, MIA, LPIN3, TMEM259, ZBTB17, SAFB2, TELO2, NECAB3, POLL, UPK3BL1, DDX11, CXCR5, ZNF276, AFG3L1P, CHKB, RP11-793H13.10, CRELD2, ARFRP1, CAPN12, SLC26A11, MEN1, PAQR6, RBM10, AGER,
IRF3, ZNF513, FLYWCH1, SLC26A6, TYK2, SAMD10, SUGP1, AL513523.1, AL513523.2, SIRT7, CTD-2583A14.11, MPST, KLHL17, GLI4, INTS3, MUS81, ZMIZ2, IP6K2, FAM50A, BCS1L, KIF12, MIB2, KRI1, OFD1, LLGL2,
PI4KAP2, SPATA20, SLC35H1, MSTO2P, LEMD2, MED24, NOXA1, ATAD3B, VPS16, TMEM50B, THOC6, GAK, SPATC1L, AKAP8, INO80E, CLN3, ACTMAP, ATP13A1, COPS7B, PILRB, WDR83, AC003682.17, TBC1D17, STX4, CYTH2,
EBF4, PTP4A3, FAM219B, UBQLN4, ACIN1, RNF207, GOLGA8A, TSC2, CLDN18, ADAMTS10, MAGED4B, NXF1, TSPYL2, GPR108, CCDC154, HSD17B7P2, EIF2B5, PPIB, C20orf96, LENG8, NISCH, FLAD1, CSNK1D, PYGO2, POLR2H,
B4GALT3, TBC1D3K, ABCC10, LRSAM1, MOGS, FAAP20, ANKRD23, TCF25, GET4, PPP1R12C, ASIC3, TUBG2, PIGZ, HEXD, SLC29A2, MIA-RAB4B, CRIPAK, CFAP410, TEPSIN, NPIPA7, DDIT3, ITPA, PHLDB3, ARL16, PRKCSH,
KCND1, PNKP, DOC2A, GBA1LP, CRTC2, DEAF1, TRPT1, SHARPIN, FBF1, PPIL2, ZNF875, KMT5C, SMPD4, ENGASE, MAU2, SAFB, PLXNA3, P2RY11, LRRC14, TMEM74B, C1orf159, PIGG, FUT9, NUDT17, USP21
